Organism: Mus musculus
Source: TFLink, small- and large-scale evidence

Targets (1):
Bmp7

Transcription factor: Lmo4 (LIM domain only 4)
